# paraspeckles

Organism: Macaca mulatta
Source: Gene Ontology annotations
Aspect: cellular component
Evidence codes: IEA electronic annotation

Discrete subnuclear bodies in the interchromatin nucleoplasmic space, often located adjacent to nuclear specks. 10-20 paraspeckles are typically found in human cell nuclei.

Genes annotated directly (2):
- PSPC1 (paraspeckle component 1): is active in, IEA | located in, IEA
- ALKBH5 (alkB homolog 5, RNA demethylase): is active in, IEA

Genes annotated directly: located in, IEA (6):
HNRNPM, CPSF6, NONO, BCL6, SFPQ, NUDT21

Identifier: GO:0042382
Parent terms: is a nuclear ribonucleoprotein granule
